Alectoris rufa: curated Gene Ontology annotations
Source: UniProt-GOA
Evidence codes: ISS sequence or structural similarity

mitochondrial inner membrane (cellular component, GO:0005743)
- MT-CYB (Cytochrome b): located in, ISS
